ABpraaaaaa
Caenorhabditis elegans, WormBase anatomy annotations

embryonic cell

Identifier: WBbt:0005988
Parent terms: is a embryonic cell

Genes expressed here (4):
- egl-18 (Putative transcription factor egl-18): WBPaper00004833
- elt-6 (Transcription factor elt-6): WBPaper00004833
- hcp-3 (Histone H3-like centromeric protein hcp-3): uncertain, WBPaper00005281
- ten-1 (EGF-like domain-containing protein;Teneurin-1;Tox-GHH domain-containing protein): WBPaper00025239

Genes expressed here: WBPaper00040986 (5):
- eor-1 (C2H2-type domain-containing protein;Zinc finger protein)
- F21D5.9 (C2H2-type domain-containing protein)
- lin-11 (Protein lin-11)
- myrf-2 (Myelin regulatory factor homolog 2, N-terminal)
- R144.3 (C2H2-type domain-containing protein)
